# Long qt syndrome

Organism: Homo sapiens
Source: miEAA, MNDR precursor

microRNAs (544):
hsa-let-7a-1, hsa-let-7a-2, hsa-let-7a-3, hsa-let-7b, hsa-let-7c, hsa-let-7d, hsa-let-7e, hsa-let-7f-1, hsa-let-7f-2, hsa-let-7g, hsa-let-7i, hsa-mir-1-1, hsa-mir-1-2, hsa-mir-100, hsa-mir-101-1, hsa-mir-101-2, hsa-mir-103a-1, hsa-mir-103a-2, hsa-mir-103b-1, hsa-mir-103b-2, hsa-mir-105-1, hsa-mir-105-2, hsa-mir-106a, hsa-mir-106b, hsa-mir-107,
hsa-mir-10a, hsa-mir-10b, hsa-mir-1179, hsa-mir-1180, hsa-mir-1181, hsa-mir-1183, hsa-mir-1202, hsa-mir-1207, hsa-mir-122, hsa-mir-1224, hsa-mir-1227, hsa-mir-1228, hsa-mir-1229, hsa-mir-1231, hsa-mir-1233-1, hsa-mir-1233-2, hsa-mir-1234, hsa-mir-1236, hsa-mir-124-1, hsa-mir-124-2, hsa-mir-124-3, hsa-mir-1245a, hsa-mir-1245b, hsa-mir-1246, hsa-mir-1247,
hsa-mir-1249, hsa-mir-1256, hsa-mir-1258, hsa-mir-125a, hsa-mir-125b-1, hsa-mir-125b-2, hsa-mir-126, hsa-mir-1260a, hsa-mir-1266, hsa-mir-127, hsa-mir-1271, hsa-mir-1273c, hsa-mir-1275, hsa-mir-128-1, hsa-mir-128-2, hsa-mir-1285-1, hsa-mir-1285-2, hsa-mir-1286, hsa-mir-1287, hsa-mir-129-1, hsa-mir-129-2, hsa-mir-1290, hsa-mir-1293, hsa-mir-1296, hsa-mir-1297,
hsa-mir-1299, hsa-mir-1301, hsa-mir-1302-1, hsa-mir-1302-2, hsa-mir-1302-3, hsa-mir-1302-4, hsa-mir-1302-5, hsa-mir-1302-6, hsa-mir-1302-7, hsa-mir-1302-8, hsa-mir-1303, hsa-mir-1305, hsa-mir-130a, hsa-mir-130b, hsa-mir-132, hsa-mir-1322, hsa-mir-1323, hsa-mir-133a-1, hsa-mir-133a-2, hsa-mir-133b, hsa-mir-134, hsa-mir-135a-1, hsa-mir-135a-2, hsa-mir-135b, hsa-mir-136,
hsa-mir-138-1, hsa-mir-138-2, hsa-mir-139, hsa-mir-140, hsa-mir-141, hsa-mir-142, hsa-mir-143, hsa-mir-144, hsa-mir-145, hsa-mir-1469, hsa-mir-146a, hsa-mir-146b, hsa-mir-1471, hsa-mir-147a, hsa-mir-147b, hsa-mir-148a, hsa-mir-148b, hsa-mir-149, hsa-mir-150, hsa-mir-151a, hsa-mir-151b, hsa-mir-152, hsa-mir-153-1, hsa-mir-153-2, hsa-mir-154,
hsa-mir-155, hsa-mir-15a, hsa-mir-15b, hsa-mir-16-1, hsa-mir-16-2, hsa-mir-17, hsa-mir-181a-1, hsa-mir-181a-2, hsa-mir-181b-1, hsa-mir-181b-2, hsa-mir-181c, hsa-mir-181d, hsa-mir-182, hsa-mir-1827, hsa-mir-183, hsa-mir-185, hsa-mir-186, hsa-mir-187, hsa-mir-188, hsa-mir-18a, hsa-mir-18b, hsa-mir-1909, hsa-mir-190a, hsa-mir-190b, hsa-mir-191,
hsa-mir-1915, hsa-mir-192, hsa-mir-193a, hsa-mir-193b, hsa-mir-194-1, hsa-mir-194-2, hsa-mir-195, hsa-mir-196a-1, hsa-mir-196a-2, hsa-mir-196b, hsa-mir-197, hsa-mir-198, hsa-mir-199a-1, hsa-mir-199a-2, hsa-mir-199b, hsa-mir-19a, hsa-mir-19b-1, hsa-mir-19b-2, hsa-mir-200a, hsa-mir-200b, hsa-mir-200c, hsa-mir-202, hsa-mir-204, hsa-mir-205, hsa-mir-208a,
hsa-mir-208b, hsa-mir-20a, hsa-mir-20b, hsa-mir-21, hsa-mir-210, hsa-mir-211, hsa-mir-2110, hsa-mir-212, hsa-mir-214, hsa-mir-215, hsa-mir-216a, hsa-mir-216b, hsa-mir-217, hsa-mir-218-1, hsa-mir-218-2, hsa-mir-22, hsa-mir-221, hsa-mir-222, hsa-mir-223, hsa-mir-224, hsa-mir-2355, hsa-mir-23a, hsa-mir-23b, hsa-mir-24-1, hsa-mir-24-2,
hsa-mir-25, hsa-mir-26a-1, hsa-mir-26a-2, hsa-mir-26b, hsa-mir-27a, hsa-mir-27b, hsa-mir-28, hsa-mir-2861, hsa-mir-296, hsa-mir-297, hsa-mir-298, hsa-mir-299, hsa-mir-29a, hsa-mir-29b-1, hsa-mir-29b-2, hsa-mir-29c, hsa-mir-300, hsa-mir-301a, hsa-mir-301b, hsa-mir-302a, hsa-mir-302b, hsa-mir-302c, hsa-mir-302d, hsa-mir-302e, hsa-mir-302f,
hsa-mir-30a, hsa-mir-30b, hsa-mir-30c-1, hsa-mir-30c-2, hsa-mir-30d, hsa-mir-30e, hsa-mir-31, hsa-mir-3130-1, hsa-mir-3130-2, hsa-mir-3148, hsa-mir-3151, hsa-mir-3163, hsa-mir-3179-1, hsa-mir-3179-2, hsa-mir-3179-3, hsa-mir-3186, hsa-mir-3196, hsa-mir-32, hsa-mir-320a, hsa-mir-320b-1, hsa-mir-320b-2, hsa-mir-320c-1, hsa-mir-320c-2, hsa-mir-320d-1, hsa-mir-320d-2,
hsa-mir-320e, hsa-mir-323a, hsa-mir-323b, hsa-mir-324, hsa-mir-325, hsa-mir-326, hsa-mir-328, hsa-mir-329-1, hsa-mir-329-2, hsa-mir-330, hsa-mir-331, hsa-mir-335, hsa-mir-337, hsa-mir-338, hsa-mir-339, hsa-mir-33a, hsa-mir-33b, hsa-mir-340, hsa-mir-342, hsa-mir-345, hsa-mir-346, hsa-mir-34a, hsa-mir-34b, hsa-mir-34c, hsa-mir-361,
hsa-mir-362, hsa-mir-363, hsa-mir-365a, hsa-mir-365b, hsa-mir-367, hsa-mir-369, hsa-mir-370, hsa-mir-371a, hsa-mir-372, hsa-mir-373, hsa-mir-374a, hsa-mir-374b, hsa-mir-375, hsa-mir-376a-1, hsa-mir-376a-2, hsa-mir-376b, hsa-mir-376c, hsa-mir-377, hsa-mir-378a, hsa-mir-378b, hsa-mir-378c, hsa-mir-378d-1, hsa-mir-378d-2, hsa-mir-378e, hsa-mir-378f,
hsa-mir-378g, hsa-mir-378h, hsa-mir-378i, hsa-mir-379, hsa-mir-381, hsa-mir-382, hsa-mir-383, hsa-mir-384, hsa-mir-3940, hsa-mir-409, hsa-mir-410, hsa-mir-411, hsa-mir-421, hsa-mir-422a, hsa-mir-423, hsa-mir-424, hsa-mir-425, hsa-mir-4257, hsa-mir-429, hsa-mir-4306, hsa-mir-431, hsa-mir-432, hsa-mir-433, hsa-mir-448, hsa-mir-449a,
hsa-mir-449b, hsa-mir-449c, hsa-mir-450a-1, hsa-mir-450a-2, hsa-mir-450b, hsa-mir-451a, hsa-mir-451b, hsa-mir-452, hsa-mir-454, hsa-mir-455, hsa-mir-483, hsa-mir-484, hsa-mir-485, hsa-mir-487a, hsa-mir-487b, hsa-mir-488, hsa-mir-489, hsa-mir-490, hsa-mir-491, hsa-mir-492, hsa-mir-493, hsa-mir-494, hsa-mir-495, hsa-mir-497, hsa-mir-498,
hsa-mir-499a, hsa-mir-499b, hsa-mir-500a, hsa-mir-500b, hsa-mir-501, hsa-mir-502, hsa-mir-503, hsa-mir-504, hsa-mir-505, hsa-mir-506, hsa-mir-507, hsa-mir-508, hsa-mir-509-1, hsa-mir-509-2, hsa-mir-509-3, hsa-mir-510, hsa-mir-511, hsa-mir-512-1, hsa-mir-512-2, hsa-mir-513a-1, hsa-mir-513a-2, hsa-mir-513b, hsa-mir-513c, hsa-mir-514a-1, hsa-mir-514a-2,
hsa-mir-514a-3, hsa-mir-515-1, hsa-mir-515-2, hsa-mir-516a-1, hsa-mir-516a-2, hsa-mir-516b-1, hsa-mir-516b-2, hsa-mir-517a, hsa-mir-517c, hsa-mir-518a-1, hsa-mir-518a-2, hsa-mir-518b, hsa-mir-518c, hsa-mir-518e, hsa-mir-518f, hsa-mir-519a-1, hsa-mir-519a-2, hsa-mir-519b, hsa-mir-519c, hsa-mir-519d, hsa-mir-519e, hsa-mir-520a, hsa-mir-520b, hsa-mir-520c, hsa-mir-520d,
hsa-mir-520e, hsa-mir-520f, hsa-mir-520g, hsa-mir-520h, hsa-mir-521-1, hsa-mir-521-2, hsa-mir-522, hsa-mir-523, hsa-mir-524, hsa-mir-525, hsa-mir-526a-1, hsa-mir-526a-2, hsa-mir-526b, hsa-mir-527, hsa-mir-532, hsa-mir-539, hsa-mir-542, hsa-mir-544a, hsa-mir-544b, hsa-mir-545, hsa-mir-548a-1, hsa-mir-548a-2, hsa-mir-548a-3, hsa-mir-548b, hsa-mir-548c,
hsa-mir-548d-1, hsa-mir-548d-2, hsa-mir-550a-1, hsa-mir-550a-2, hsa-mir-550a-3, hsa-mir-550b-1, hsa-mir-550b-2, hsa-mir-551a, hsa-mir-552, hsa-mir-557, hsa-mir-561, hsa-mir-564, hsa-mir-567, hsa-mir-569, hsa-mir-570, hsa-mir-571, hsa-mir-572, hsa-mir-574, hsa-mir-575, hsa-mir-577, hsa-mir-582, hsa-mir-583, hsa-mir-584, hsa-mir-589, hsa-mir-590,
hsa-mir-591, hsa-mir-592, hsa-mir-593, hsa-mir-595, hsa-mir-596, hsa-mir-598, hsa-mir-599, hsa-mir-600, hsa-mir-601, hsa-mir-602, hsa-mir-603, hsa-mir-605, hsa-mir-608, hsa-mir-610, hsa-mir-611, hsa-mir-612, hsa-mir-614, hsa-mir-615, hsa-mir-616, hsa-mir-617, hsa-mir-619, hsa-mir-621, hsa-mir-622, hsa-mir-624, hsa-mir-625,
hsa-mir-627, hsa-mir-628, hsa-mir-629, hsa-mir-630, hsa-mir-632, hsa-mir-633, hsa-mir-635, hsa-mir-636, hsa-mir-637, hsa-mir-638, hsa-mir-640, hsa-mir-641, hsa-mir-642a, hsa-mir-642b, hsa-mir-646, hsa-mir-647, hsa-mir-648, hsa-mir-650, hsa-mir-652, hsa-mir-654, hsa-mir-655, hsa-mir-657, hsa-mir-658, hsa-mir-659, hsa-mir-660,
hsa-mir-661, hsa-mir-662, hsa-mir-663a, hsa-mir-663b, hsa-mir-668, hsa-mir-671, hsa-mir-675, hsa-mir-7-1, hsa-mir-7-2, hsa-mir-7-3, hsa-mir-708, hsa-mir-711, hsa-mir-718, hsa-mir-744, hsa-mir-758, hsa-mir-760, hsa-mir-765, hsa-mir-766, hsa-mir-767, hsa-mir-769, hsa-mir-873, hsa-mir-874, hsa-mir-885, hsa-mir-9-1, hsa-mir-9-2,
hsa-mir-9-3, hsa-mir-922, hsa-mir-92a-1, hsa-mir-92a-2, hsa-mir-92b, hsa-mir-93, hsa-mir-933, hsa-mir-935, hsa-mir-938, hsa-mir-941-1, hsa-mir-941-3, hsa-mir-941-4, hsa-mir-942, hsa-mir-944, hsa-mir-95, hsa-mir-96, hsa-mir-98, hsa-mir-99a, hsa-mir-99b
